Organism: Canis lupus familiaris
Source: Gene Ontology annotations
Aspect: cellular component
Evidence codes: IBA biological aspect of ancestor; IEA electronic annotation

Genes annotated directly (5):
- MCM4 (minichromosome maintenance complex component 4): part of, IEA
- MCM5 (minichromosome maintenance complex component 5): part of, IEA
- MCM8 (minichromosome maintenance 8 homologous recombination repair factor): part of, IEA
- MCM9 (minichromosome maintenance 9 homologous recombination repair factor): part of, IBA; IEA
- TONSL (tonsoku like, DNA repair protein): colocalizes with, IEA

Genes annotated directly: part of, IEA; IBA (4):
- MCM7 (minichromosome maintenance complex component 7)
- MCM3 (minichromosome maintenance complex component 3)
- MCM6 (minichromosome maintenance complex component 6)
- MCM2 (minichromosome maintenance complex component 2)

GO term: MCM complex
A hexameric protein complex required for the initiation and regulation of DNA replication.
Identifier: GO:0042555
Synonyms: mini-chromosome maintenance complex
Parent terms: is a protein-containing complex
Child terms with annotated genes: MCM8-MCM9 complex (2)
